FGFBP2 (Homo sapiens): relations recorded in curated interaction databases

FGFBP2 interacts with ACOT11 (BioGRID) [PMID 33961781]; APP (BioGRID) [PMID 21832049]; FKBP7 (BioGRID) [PMID 33961781]; H2BC9 (IntAct/BioGRID) [PMID 30021884]; TMBIM6 (IntAct/BioGRID) [PMID 32296183].